Organism: Homo sapiens
Source: Harmonizome dataset NURSA Protein-Protein Interactions
Set type: interacting protein
Association: protein-protein associations by co-occurrence of proteins in complexes recovered using IP-MS
Measurement: protein complex by immuno-precipitation followed by mass spectrometry

Genes (1):
ADD1

Set: ADD3
adducin 3 (gamma). Adducins are heteromeric proteins composed of different subunits referred to as adducin alpha, beta and gamma. The three subunits are encoded by distinct genes and belong to a family of membrane skeletal proteins involved in the assembly of spectrin-actin network in erythrocytes and at sites of cell-cell contact in epithelial tissues. While adducins alpha and gamma are ubiquitously expressed, the expression of adducin beta is restricted to brain and hematopoietic tissues. Adducin, originally purified from human erythrocytes, was found to be a heterodimer of adducins alpha and beta. Polymorphisms resulting in amino acid substitutions in these two subunits have been associated with the regulation of blood pressure in an animal model of hypertension. Heterodimers consisting of alpha and gamma subunits have also been described. Structurally, each subunit is comprised of two distinct domains. The amino-terminal region is protease resistant and globular in shape, while the carboxy-terminal region is protease sensitive. The latter contains multiple phosphorylation sites for protein kinase C, the binding site for calmodulin, and is required for association with spectrin and actin. Alternatively spliced adducin gamma transcripts encoding different isoforms have been described. The functions of the different isoforms are not known. [provided by RefSeq, Jul 2008] (NCBI Entrez Gene Database, 120)
Link: http://www.ncbi.nlm.nih.gov/gene/120
